# intracellular iron ion homeostasis

Organism: Candida dubliniensis CD36
Source: Gene Ontology annotations
Aspect: biological process
Evidence codes: IEA electronic annotation

A homeostatic process involved in the maintenance of a steady state level of iron ions within a cell.

Genes annotated directly (1):
- CD36_25570 (uncharacterized protein): acts upstream of or within, IEA

Further genes annotated to more specific terms (5):
FTR1 CD36_12360 SIT1 FRP1 AFT2

Identifier: GO:0006879
Synonyms: cellular iron ion homeostasis
Parent terms: is a intracellular monoatomic cation homeostasis; is a inorganic ion homeostasis
Child terms with annotated genes: cellular response to iron ion starvation (3); iron import into cell (3)
